adenylosuccinase lyase deficiency
Danio rerio, Alliance of Genome Resources disease annotations

An amino acid metabolic disorder that is characterized by microcephaly, aggressive behavior, cerebellar hypoplasia and seizures, has material basis in autosomal recessive inheritance of mutation in the ADSL gene resulting in adenylosuccinate lyase deficiency.

Identifier: DOID:0050762
Synonyms: adenylosuccinase deficiency; adenylosuccinate lyase deficiency; ADSLD; ADSL deficiency; succinylpurinemic autism
Parent terms: is a autistic disorder; is a purine-pyrimidine metabolic disorder; is a amino acid metabolic disorder
Evidence codes: IEA electronic annotation

Associated genes (1):
- adsl (adenylosuccinate lyase): implicated via orthology, IEA based on ADSL (Hsa)
